Antigen processing: Ubiquitination & Proteasome degradation
Homo sapiens, Harmonizome dataset Reactome Pathways 2024

Link: https://reactome.org/PathwayBrowser/#/R-HSA-983168
Set type: pathway
Association: protein-pathway associations from curated pathways
Measurement: association by literature curation

Genes (295):
UBE2Z, TRIM39, RNF6, RNF14, HERC1, TRIM41, DET1, RNF130, SKP2, PSMC2, FBXO40, KBTBD6, UBA3, PSMA5, RBBP6, RNF114, PSMA1, UBOX5, MEX3C, SMURF2, ASB2, RNF182, ASB16, UBE2C, PSMC4,
HECW2, KLHL13, HERC6, PSMD12, ITCH, KLHL5, FBXL16, ASB1, CUL2, PSMD8, UNKL, RNF123, FBXW7, UBR2, ELOB, PSMD6, UBE3B, KBTBD7, ASB9, FBXL3, MKRN1, RPS27A, UBE2E2, FZR1, UBE2J2,
SMURF1, CUL3, FBXO9, ZBTB16, UBE2S, UBR4, PJA2, ASB4, FBXO17, RNF7, LRR1, PSMA3, DTX3L, AREL1, PRKN, PSMD13, UFL1, LNPEP, MGRN1, TRAF7, UBE2L6, FBXL14, UBE2V2, BTBD1, FBXW2,
TRIM63, PSMB4, PSMC3, KLHL41, FBXW8, PSMB3, RNF144B, UBE2O, UBA7, LTN1, FBXL19, RNF4, KLHL20, UBE2E1, FBXO27, RNF25, PSMD1, SPSB4, UBE2B, RNF213, FBXO21, PSMB6, TRIM4, FBXL4, UBE2K,
CDC27, CUL7, CDC20, NEDD4L, ASB15, UBE2Q2, ANAPC7, RNF126, TRIM21, UBE2J1, VHL, GLMN, ANAPC11, HECTD3, HECTD1, KLHL11, SPSB2, PSMD14, UBC, KCTD7, HERC4, UBB, CDC34, ZNRF1, ASB8,
KLHL42, NEDD4, FBXO41, FBXO22, HECTD2, PSMB1, UBE2Q1, WSB1, PSMB5, RNF138, PSMC6, UBR1, UBE2U, PSMD3, RNF217, CUL5, SH3RF1, DZIP3, KBTBD13, STUB1, FBXO4, KLHL22, TRAIP, UBE2D3, FBXO7,
UBE2M, ASB3, RNF111, ANAPC2, KBTBD8, ASB10, UBAC1, ARIH2, PSMB2, UBE2F, TRIM36, TRIP12, UBE3C, ANAPC1, CBLL2, PSMC5, PJA1, UBE2D4, HUWE1, UBE2A, PSMB7, LMO7, UBE2G2, LRRC41, RNF34,
KLHL21, ZNRF2, FBXO31, MIB2, FBXO44, UBE3D, PSMD2, TRIM50, FBXL5, RCHY1, FBXL12, NPEPPS, FBXO30, ASB13, TRIM32, TRIM37, RBCK1, ASB17, UBE2H, FBXL8, SEM1, PSMD7, PSMA6, RNF19A, TRIM9,
ANAPC10, UBE2N, HERC2, PSMA2, CUL1, UBA52, UBE2D1, UBE3A, PSMA4, SIAH1, CDC26, KEAP1, MYLIP, FBXO32, ANAPC4, UBE2W, UBE2D2, UBE2L3, FBXO11, UBE2E3, ATG7, CDC16, KCTD6, PSMA7, UBE2V1,
FBXW9, ASB14, RLIM, FBXO10, TRIM71, UBA5, HERC5, ADRM1, FBXL7, PSMD11, FBXO6, SKP1, FBXO15, BTBD6, CDC23, FBXL15, UBE4A, FBXL18, ASB18, FBXO2, FBXW4, ASB7, SPSB1, KLHL2, ASB5,
TRIM11, TPP2, ASB12, KLHL9, LNX1, RNF220, UBA6, RNF19B, BTRC, CCNF, RBX1, HERC3, KLHL3, FBXW10, ASB11, RNF41, UBE2R2, GAN, UBA1, DCAF1, FBXW5, CBLB, LONRF1, BLMH, FBXL22,
HACE1, ELOC, THOP1, ASB6, RNF115, TRIM69, ANAPC5, UBE2G1, SIAH2, SOCS1, LRSAM1, KLHL25, FBXL20, FBXL13, PSMC1, FBXW12, SOCS3, ANAPC13, FBXW11, WWP1
